# central nervous system neuron differentiation

Organism: Macaca mulatta
Source: Gene Ontology annotations
Aspect: biological process
Evidence codes: IBA biological aspect of ancestor; IEA electronic annotation; ISS sequence or structural similarity

The process in which a relatively unspecialized cell acquires specialized features of a neuron whose cell body resides in the central nervous system.

Genes annotated directly (5):
- SPOCK1 (SPARC (osteonectin), cwcv and kazal like domains proteoglycan 1): involved in, ISS
- BRINP2 (BMP/retinoic acid inducible neural specific 2): involved in, IBA; IEA
- BRINP1 (BMP/retinoic acid inducible neural specific 1): involved in, IBA
- NR4A2 (nuclear receptor subfamily 4 group A member 2): involved in, IBA
- BRINP3 (BMP/retinoic acid inducible neural specific 3): involved in, IBA; IEA

Further genes annotated to more specific terms (66):
- ADAT2 (adenosine deaminase tRNA specific 2)
- ARHGAP35 (Rho GTPase activating protein 35)
- ASCL1 (achaete-scute family bHLH transcription factor 1)
- B4GALT5 (beta-1,4-galactosyltransferase 5)
- B4GALT6 (beta-1,4-galactosyltransferase 6)
- C11H12orf57 (chromosome 11 C12orf57 homolog)
- C3H21orf91 (chromosome 3 C21orf91 homolog)
- CBLN1 (cerebellin 1 precursor)
- CHD5 (chromodomain helicase DNA binding protein 5)
- CSF1R (colony stimulating factor 1 receptor)
- CTNNB1 (catenin beta 1)
- DLL4 (delta like canonical Notch ligand 4)
- DRAXIN (dorsal inhibitory axon guidance protein)
- EPHA4 (EPH receptor A4)
- ERBB4 (erb-b2 receptor tyrosine kinase 4)
- FAIM2 (Fas apoptotic inhibitory molecule 2)
- FOXN4 (forkhead box N4)
- FOXP2 (forkhead box P2)
- GBA2 (glucosylceramidase beta 2)
- GRID2 (glutamate ionotropic receptor delta type subunit 2)
- INHBA (inhibin subunit beta A)
- KIFBP (kinesin family binding protein)
- LHX1 (LIM homeobox 1)
- LHX5 (LIM homeobox 5)
- LHX6 (LIM homeobox 6)
- LHX8 (LIM homeobox 8)
- LMO4 (LIM domain only 4)
- LMX1A (LIM homeobox transcription factor 1 alpha)
- MAP2 (microtubule associated protein 2)
- MNX1 (motor neuron and pancreas homeobox 1)
- NDNF (neuron derived neurotrophic factor)
- NEUROD1 (neuronal differentiation 1)
- NFIB (nuclear factor I B)
- NOVA2 (NOVA alternative splicing regulator 2)
- NRP2 (neuropilin 2)
- NTRK2 (neurotrophic receptor tyrosine kinase 2)
- OGDH (oxoglutarate dehydrogenase)
- OPHN1 (oligophrenin 1)
- PAFAH1B1 (platelet activating factor acetylhydrolase 1b regulatory subunit 1)
- PALS1 (protein associated with LIN7 1, MAGUK p55 family member)
- PHOX2B (paired like homeobox 2B)
- PLXNA1 (plexin A1)
- PLXNA3 (plexin A3)
- PROX1 (prospero homeobox 1)
- PTF1A (pancreas associated transcription factor 1a)
- RAC1 (Rac family small GTPase 1)
- RAPGEF2 (Rap guanine nucleotide exchange factor 2)
- ROBO1 (roundabout guidance receptor 1)
- SCYL2 (SCY1 like pseudokinase 2)
- SEMA3E (semaphorin 3E)
- SHANK3 (SH3 and multiple ankyrin repeat domains 3)
- SLIT2 (slit guidance ligand 2)
- SPAST (spastin)
- SZT2 (SZT2 subunit of KICSTOR complex)
- TAOK1 (TAO kinase 1)
- TBR1 (T-box brain transcription factor 1)
- TBX20 (T-box transcription factor 20)
- TOX (thymocyte selection associated high mobility group box)
- TUBA4A (tubulin alpha 4a)
- UQCRQ (ubiquinol-cytochrome c reductase complex III subunit VII)
- WNT1 (Wnt family member 1)
- WNT2 (Wnt family member 2)
- WNT3 (Wnt family member 3)
- WNT5A (Wnt family member 5A)
- WNT9B (Wnt family member 9B)
- ZMIZ1 (zinc finger MIZ-type containing 1)

Identifier: GO:0021953
Parent terms: is a neuron differentiation; part of central nervous system development
Child terms with annotated genes: ventral spinal cord interneuron differentiation (3); spinal cord motor neuron differentiation (3); spinal cord association neuron differentiation (2); commissural neuron differentiation in spinal cord (1); cerebellar Purkinje cell differentiation (2); cerebellar granule cell differentiation (4); pyramidal neuron differentiation (6); forebrain neuron differentiation (22); olfactory bulb interneuron differentiation (4); central nervous system neuron development (34); amacrine cell differentiation (3); retrotrapezoid nucleus neuron differentiation (1); midbrain dopaminergic neuron differentiation (8)
